sclerosteosis 2
Mus musculus, Rat Genome Database disease ontology annotations

A sclerosteosis that has material basis in heterozygous or homozygous mutation in the LRP4 gene on chromosome 11p11.

Identifier: DOID:0060757
Synonyms: SOST2
Parent terms: is a autosomal dominant disease; is a autosomal recessive disease; is a sclerosteosis
Evidence codes: IAGP association of genotype and phenotype; ISO sequence orthology

Genes annotated directly (1):
- Lrp4 (low density lipoprotein receptor-related protein 4): IAGP from MouseDO; ISO from OMIM; ISO from ClinVar PMID:16199547
